# 2-aminofluorene

Organism: Homo sapiens
Source: DSigDB
Evidence: ChEMBL activity

Targets (1):
- BAZ2B (bromodomain adjacent to zinc finger domain 2B): Potency 50118.7 nM
